Cell type: Itga7+vcam1-cell, Skeletal muscle
Species: Mus musculus
Database: singleCellBase
Papers: High-Dimensional Single-Cell Cartography Reveals Novel Skeletal Muscle-Resident Cell Populations
Tissue: Skeletal muscle

Markers, PMID 30922843 (3):
Itga7, Rgs5, Myl9
